Organism: Homo sapiens
Source: Harmonizome dataset Klijn et al., Nat. Biotechnol., 2015 Cell Line Gene Expression Profiles
Set type: cell line
Association: gene-cell line associations by differential expression of gene across cell lines
Measurement: gene expression by RNA-seq

High expression (586):
AKT1S1, ATMIN, TGOLN2, TENT5B, BBS9, AAK1, AP1G1, TTPAL, BZW2, ATXN1L, TENT4B, MAPRE1, KCMF1, URGCP, ACP7, C7orf25, SHCBP1, TEX2, PHLPP2, VPS35, SNRNP25, GLG1, CDH3, ARHGAP35, ANLN,
SPATA31H1, NOMO3, IST1, E2F1, SF3B3, SCD5, IFIT2, PLK1, UBFD1, WWC2, NRAV, KIF3B, GCSH, CSF1R, URGCP-MRPS24, ZNFX1, NTN1, PVR, ABHD8, COG4, MARVELD3, KRT10-AS1, ADAT1, C16orf46, DHX38,
GFOD2, MAP1LC3A, MYH15, EFR3A, FBXO27, TUFT1, FLVCR2, PLIN4, MRPS24, LITAF, ERCC4, ARHGAP21, UBE2D4, SLC44A2, KIAA1671, RRN3, TAX1BP1, SPACA9, PRRG4, ARL6IP1, CDH23, LOC100653137, CENPN, PGM1, MALSU1,
ZNF576, ATP6V0D1, GSPT1, DAG1, CAMK2G, ERLIN1, CHP1, SLC31A2, DNAJB2, B4GALT1, FAXDC2, PAQR7, ITPRIPL2, TCF7L1, TMEM40, N4BP1, POLR2J4, SULT2B1, LYRM1, SDC4, TINCR, PDXDC1, MGAT5B, RIPOR1, CIB2,
DNAJA2, C1QTNF6, AKTIP, SYS1, GDE1, CKLF, ZNF114, CKLF-CMTM1, NETO2, KNOP1, ZNF525, HM13, ABCG2, VWA7, NOCT, TP53I3, WFDC21P, DDX56, EHD2, CALM3, RASAL2-AS1, DMPK, OSR2, CFAP184, TOR1B,
MYL9, NAPA-AS1, DCUN1D3, PDPR, DBNL, JMJD1C-AS1, PITPNM3, HSPB1, PHAF1, CTSV, FBXO2, LRP11, UGP2, CRABP2, GSS, PAPSS2, AURKA, DUSP14, ACSF2, STYK1, PINK1, MIR1825, OGDH, LINC00662, SNAI1,
ROMO1, ZMAT2, PSMA2, ZNF304, STAMBP, CNEP1R1, B4GALT4, SNX8, MIR4315-1, ZNF23, SLC35E1, ITFG1, PSENEN, FTH1, CPNE2, HSPA2, GNAS, TPX2, JPH3, ICMT-DT, STK3, MYBL2, MRTFB, POFUT1, ARHGAP10,
C19orf47, TEX261, FXYD5, GYS1, HACD1, UBTD1, MUL1, WWP2, CTNND1, PLPPR2, RIGI, BFAR, DDX60L, PALB2, TMX2-CTNND1, ZNF611, CMC2, IFI6, CDH1, VPS4A, SOWAHC, IFIT1, GPATCH1, CDR2, OSER1,
MOB3B, SLC12A5, ZNF649, USP31, NDST1, HERC6, CLPTM1, ZDHHC5, PSKH1, DDX19A, IFIT3, INO80B, ZNF702P, SPTAN1, LZIC, AK8, SNN, DNAL4, UBN1, DUS2, CCNYL1, TOMM7, ACD, MTSS2, USP43,
PTGES, VSIG10L, NTAN1, KIF1C, NUP155, UTP4, DTX4, CHD3, RNF103-CHMP3, ERGIC3, EXOC3-AS1, KARS1, CHST14, ZNF530, AGFG2, PHF20, GABARAPL2, POP4, GARRE1, CHMP3, ATF3, HERC5, ETV7, YWHAZ, VAC14,
XKR9, RP9, EI24, KPTN, MX1, DNAJC21, CLIP1, DEMA1, MIP, NPR1, SYT12, MATCAP2, DAGLB, RALGAPB, GNAQ, ZNF28, CDR2L, H2BC12, BRD7, U2AF1L4, ZNRF1, CPPED1, AMZ1, EPAS1, YWHAB,
HECW2, OASL, SACK1D, IL20RB, ATPSCKMT, MFAP3L, ENDOD1, NOMO1, PSMD7, SLC35F5, PPIC, LOC100506753, KCNC4, ZNF134, H1-2, EPB41L1, HMOX1, SLC39A10, ADGRB2, GALNS, ZNF765, SEC61G, LINC01816, DSG2, PPP4R1,
PLA2G15, LIMA1, NDRG3, HDLBP, ZNF341, XKR8, RAB15, LOC100049716, RRP7A, ZNF876P, B4GALT5, PPP2R1A, HSF2BP, LOC100506083, WDR53, ISCA1, NAGK, SPECC1, VSIR, PPP5D1P, FAM161B, YKT6, AKR1B1, MED29, PFN4,
HELZ2, RHOV, SNX29, HSF1, SYNPO, CHST6, TLCD2, ZNF350, ARHGAP44, NAPA, COG7, PRKD2, PLCD1, NOL3, SPR, TIGD2, MARK4, SP6, STRN4, TPM1, TTC7A, RANBP10, NDE1, SLC7A6, MPZL3,
TMEM167A, HUS1, ABAT, LOC390937, PI4K2A, TNNC1, RAET1G, PTK2, MASTL, CAPS, RYBP, MAP3K20-AS1, COMMD1, PLEKHA8P1, HPSE, PWWP2B, RDX, ITGA1, NFS1, CCDC121, PARD3, APMAP, TMED1, ITGA6, ZNF319,
MANEAL, NTN4, MAN1B1, YIF1B, WDR38, PAF1, PLCE1, SLC22A5, NPTXR, TPD52L1, SAE1, TMEM17, CDCP1, ZNF836, MYO1B, USF2, TESK2, ITCH, ELOVL7, LENG1, TMEM139, ADORA2A, CFAP45, PLIN2, ZFAT,
DDX19B, CTPS1, PDGFB, SLC9A1, H2AC7, FHIP1A, DMC1, DCTN1, MFN2, H3C4, ZNF436, GM2A, ABCC11, ZNF732, PLEC, TTLL9, ADIPOR1, TMEM245, SFN, IFI27, NBDY, SH3D19, ZC3H7A, GRAMD2A, PPP3CA,
GAN, ANGPTL4, GNE, PHLDB3, PPP1R13L, TMEM184A, MFSD8, LOC100506257, SH2D4A, SNTB2, CCNY, ZMYND11, ATAD2, NRBP1, ZFP91, MT-TW, TNKS2-DT, EMC1, ITSN1, UQCC5, TBC1D22B, ZHX1, CARHSP1, DCAF13P3, BTBD6,
FERMT2, PSME3IP1, SLC35F6, EEF1A2, SWI5, IRX5, PEDS1-UBE2V1, TXNDC11, NF2, ARHGAP23, CARMIL1, C19orf33, PPDPF, OAS3, FBXO44, CNFN, WAC-AS1, ERMP1, NPTN, ZNF414, HMOX2, STK38, MED19, SLC15A3, ADAP1,
TRIP12, HACD2, DLG5, TBX21, SPINT1, ALOXE3, RBL2, HIBADH, EHBP1, PYCR3, RHBDL2, FITM2, CWC25, NUTF2, DNAJB1, GGA2, MAP6D1, SASH1, SIRPB2, SRGAP2B, KPNA6, SRD5A1, IFIT5, CENPM, GAB1,
PDLIM1, FLNB-AS1, PPP1R3D, SYCE2, LOC100132215, MT-CO2, INO80B-WBP1, LUZP1, ACHE, BLOC1S3, TIGD5, PDZD2, ABHD5, RNF167, SMG1, SLC26A2, AFAP1L2, LOC100129781, LOC646778, DNAJB12, ABTB2, BLVRB, KAT14, CMTM1, ZNF329,
TTI1, CCT5, SERTAD3, WTIP, ICMT, DISP2, STON2, PCDHB13, KRT80, IFIH1, PTPA, SLC2A4RG, ABCC1, TGIF2-RAB5IF, POLE4, SERTAD1, ZNF773, TAOK3, PPP2R3A, CSNK2A2, BBS12, LEPROT, DHX34, ABHD12, LINC01547,
GOLGA1, WDPCP, AP2S1, HPCA, CYP1A1, AMFR, ACTN4, PALLD, PNPLA3, DCTN1-AS1, TMEM54, TMEM267, RP9P, LASP1, DLG5-AS1, CCDC142, TLE2, PKD2, MCCD1, TPM3P9, VPS35L, RTF2, ZNF585A, RASIP1, GOLPH3,
LINC02901, NR1H2, LOC100505942, LCOR, CHRM4, PRADC1, UBE3B, RAB22A, MIR4775, S100A10, TMEM151A

Low expression (972):
METTL3, ZNF195, RCBTB1, MED12, PIM2, ABCD4, ANKRD10, GMPR2, LOC644656, DTNBP1, GARNL3, MIR3916, INTS11, METTL17, GLS2, LINC00641, SND1, MAN2B1, SERGEF, OSGEP, PMS1, OVGP1, WDR90, MIR7-1, TMOD4,
KCNIP2-AS1, GNAT2, C1QTNF12, THSD1P1, NEB, NADSYN1, N4BP2L2-IT2, PILRA, SNORD59A, TPP2, CCNL2, PDSS2, OAZ1, ZNF37BP, MICU2, LRRC69, MIR1279, CD320, TGDS, AKR1A1, LOC100128416, PXYLP1, SNORA25, TMTC4, MSS51,
LOC100506458, FLJ21408, GTF2H2, TIMM23B, ARAP1, LRRC39, MIR93, CHRNA10, MIR17HG, CIRBP, ZBTB20, EEFSEC, LOC100506486, R3HDM4, CD160, ZC3H12B, CCDC17, SNORD45B, TPP1, MIR647, CCNB1IP1, CRYGS, RNF31, GMDS-DT, MRPL30,
ARGLU1, GTF2H2C_2, LOC100506804, RMND1, ALG5, PLK3, SNORD6, FNTA, PPOX, C14orf93, ZNF275, TPT1, SDR39U1, OXA1L, GRIN3A, LOC389831, IKBKB, TRIM66, SYT2, ZNF169, MIR590, LOC100505870, ARAP1-AS2, DDX5, MIR1304,
CLK2, SPDYE1, LOC100507395, CCDC112, CEP162, MPND, IL10RB-DT, NDUFA7, PNISR, CORO7, LONP1, TOX4, CROCCP3, RPL32P3, POLG2, DCUN1D2, POLR1HASP, USPL1, HSF2, RPL30, TSSK4, MIR25, GPD1, SNORA26, PLEKHJ1,
DFFB, LINC00852, REM2, RWDD2A, RGS5, INTS9, RANBP3, FHIP1B, COX7A2, MIR3064, DNAAF1, UNC5CL, IRAK1BP1, AP3M2, POLR1D, KIF13B, TMPRSS5, CIDEB, SBSPON, RPS13, CCNT2, MCTS2, N4BP2L1, NAA16, CCNC,
ABHD13, ZNF678, SCARNA27, DEAF1, HNRNPA1L2, CPAP, DNM1P35, SNORA27, CRLS1, MED23, ZNF513, LOC100129216, CDK11B, CCDC28B, PIP4P1, KANK3, ARHGEF7, DNAJC10, C2CD5, TFAP4, KIF28P, PIBF1, SENP6, MTRF1, CARS1,
MAML3, LRRCC1, FAM184B, PCMTD2, LUC7L, MIR4517, KHNYN, ACBD6, SAAL1, LOC100508408, ZFHX2, COASY, COG3, EFL1, ZNF557, ZBTB24, KLHL17, STX7, KHK, CCDC14, ETNK1, SLC25A36, TBPL1, IRF7, UBE2J2,
N4BP2L2, GOLGA7, ANGPT2, DCAF11, AK7, ATP8A1, PPP1R3E, ATM, ANKRD10-IT1, CLSTN3, MPHOSPH8, CDC40, SIRT6, NARF-IT1, C11orf58, FAM86B3P, CLYBL, PCID2, LRRC34, TRIM27, RHBDL1, PLEKHH2, RPLP2, CCDC162P, MRPS31,
MIR4712, SNORD45A, BIVM-ERCC5, FAR1, DIS3, AMDHD2, PABPN1, CDADC1, HMBOX1, RBFOX3, NOP9, LINC00539, EYS, OCLM, HNRNPF, SRPK3, DNHD1, KBTBD8, ZNF182, IL12RB2, APBA3, LOC100652897, ZBED5, MED4, CUL4A,
ARL15, BCL2L2-PABPN1, MIR5047, IL18BP, ZUP1, GPD1L, CTSK, RLIG1, WASF1, PCCA, RPGR, SDHAF4, CPSF6, TMPRSS9, LOC283788, ATF2, PPIEL, ORMDL1, WDR24, SNORD14B, NAP1L4, AGAP5, SNORA72, ANKRD13D, FBXL4,
PROSER1, FAM117B, MGC15705, CHD8, SEC63, SRP54-AS1, ZBTB3, KAT6A, INTS6-AS1, USP3, TMEM198B, FKBP11, CYP3A5, ADO, GUSBP2, SPATA17, RPL21, CEMP1, CFAP251, PARGP1, ERCC5, RFXAP, HSD17B8, SESN1, DNAJC3-DT,
TMEM126B, HOOK3, MIR4691, HAUS4, PAN3, VPS13A, FBXO9, HDGFL2, PCP2, ACBD4, MSH5, APEX1, ACTR1B, EIF2A, AGPAT3, LHX4-AS1, ZKSCAN3, TSTD3P, CSNK1G2, MIR1227, SNORA8, MCL1, AKNA, PSMA1, RAPGEF4,
TRIM52, AMD1, LOC729603, WDR19, MAN2C1, GNB3, ABHD10, THTPA, ACAD10, PRMT5, TRDMT1, SH3BP2, TMEM44-AS1, HERC2P10, NOSTRIN, SRSF11, UPF3B, TTC5, PPP1R35, LOC148413, CCDC39, SNORD89, TMEM52, PLCB1, SLC1A1,
USP45, RPF2, CHD1L, ADCY10P1, MIR3153, PCM1, PHOSPHO2, PPHLN1, METTL2A, KCNIP2, NGDN, STAU2, SNORA3B, LSM7, NDUFS7, KCNAB1, NEIL1, ANKRD36C, CA13, MTRES1, TRIM35, MIR4707, TPCN2, DDX11-AS1, ZBTB33,
POLRMT, TNIK, PLPBP, AQP11, REC8, ESD, SNORD102, ZNF333, GPR68, SHMT2, MIR1291, LOC100128164, COQ3, BKGD, DCAF7, SNORA56, RSPH4A, FBXL13, EIF2B5, PRMT5-AS1, TSG101, ANKRD23, TNFSF13B, CDK11A, UBE3D,
RNASEH2B, CEP95, EFCAB12, CROCCP2, SETDB2, RAB2B, SLC33A1, LINC01004, MDM4, FBXL3, SEC31B, PRODH, ATP5F1D, MIPEPP3, VARS1, ZNF273, COMMD6, RSAD1, DAZAP1, MAX, TRIM13, HDAC2, RNF166, CAPN11, ACAD11,
PIDD1, RPL36, DCAF8, PROB1, EIF3F, CLPP, DCP1B, AQP6, COQ8A, DNPH1, TMCC1-DT, CHD4, ITGAL, MIR1292, ZNF692, PSME1, LOC283588, EIF4A2, TFAM, ATAD3C, SNORA62, ADCY5, ACAP3, LOC100505951, ADAT2,
SPAG8, TCERG1, JMJD7-PLA2G4B, SAMD13, RPLP0P2, ARMC2, PHRF1, NR3C2, KHSRP, PHF3, HNRNPA3, KCNQ4, ATG16L2, RPS15AP10, MIR1254-1, PARP8, RNF126, CORO7-PAM16, CCDC102B, ZXDC, SOAT2, L3MBTL3, MIR3940, PRMT3, AFG1L,
RTN4IP1, GPALPP1, LRRC74BNL, DOP1A, ACIN1, MID1IP1, HACE1, MAPK8, SF3A2, ENGASE, RPS12, PAXIP1-DT, COX11, VDAC3, ASPRV1, GNG3, NDUFA11, TMEM151B, LOC100288069, STX2, SCRN3, GUSBP11, RGL4, AUH, EOLA1,
PLA2G4B, GPAT4, RPRD1A, EPOR, EPB41, PHIP, ZNF782, WDR18, NNT-AS1, GPR155, CARMIL3, INPP5B, CREB3L4, GCSAM, DHRS4, SNORA1, SLC35E2B, BTBD19, LRRC45, MCM9, SNORD97, RSRP1, MAP2K7, SNORD1A, ITGA10,
HNRNPC, SNHG5, LOC390806, BET1L, KPNA5, CIRBP-AS1, NRIP2, SECISBP2, FBXO15, FP6628, METTL2B, PIF1, STAR, KMT2E-AS1, GSDMB, ZNF3, AGAP6, MAOA, TMEM259, CRACR2B, VWA8, LOC100506276, C22orf39, SNORA2C, TPK1,
KLHDC9, THOP1, CACTIN-AS1, RPL3, ZMYND8, CCDC28A, PCSK4, C12orf76, SUPT16H, ALAD, BCL2, SLC25A22, LRP5L, MIR324, MDP1, TCF3, COPB1, EOLA1-DT, ZNF92, TIMM23, GIGYF1, PI4KAP2, ITGB1BP2, IMPA1, ANKRA2,
ATL2, ZNF767P, ADAT3, NUP58, NRN1L, TFDP1, CCDC191, GSTM2, MTMR6, LHX4, IPO4, TM7SF2, CEP290, SNORA63, MIR423, CHAMP1, GAB2, MNT, JMJD8, ANP32A-IT1, ASH2L, SLC9D1, AFG3L1P, CDK8, LRTM3,
ZKSCAN8, SLC43A1, NOC4L, NAT1, SLC26A4, TEPSIN, LOC100287049, AVIL, MIR2277, DOT1L, B3GAT2, SNX1, FIG4, USP3-AS1, SMIM29, PMPCB, LOC100506127, NCBP2, ZNF24, IPO5, PELI2, EFCAB13, PPIL6, CCDC88C, TUBGCP3,
CYB5R4, CLGN, ATP6AP1L, ZNF81, PAXBP1, UBAC2, FHIT, STXBP4, MOB2, NTHL1, LINC00342, RAG2, DDX12P, FUT8-AS1, EEF2, ITIH4, BMS1, GBA2, PUSL1, AKR7L, IFT88, TIMM10B, AGPAT5, POPDC2, ITGAX,
CORIN, PTPRCAP, MARCHF1, MTIF3, TMEM253, HSP90AA4P, SNRPGP15, TRAF5, EEF1AKMT1, MIR4292, MIDN, SNORD56, SCFD1, SCARNA12, GCGR, NNT, TMCO6, TAFAZZIN, ZNF485, SLC35E2A, MSH5-SAPCD1, CARS2, RRP8, PRR22, SNORD5,
H19, TRMT61B, PHYKPL, FKBP7, PAXBP1-AS1, DUS3L, MT-TS2, MECOM, LOC100270804, KCNRG, APBB3, ZDHHC17, VWCE, SNORD1C, E2F5, USP35, NHLRC3, DNAJC22, ING1, CCDC30, CTR9, DCAF4L1, EML5, MPZ, LAT,
RBM45, LOC100506990, FCER1G, RABGGTA, HINT3, CDCA7, TTC16, SNORD87, PLAT, MRI1, UFM1, PARG, LINC00324, WEE2-AS1, TEKT4P2, DCUN1D4, ZNF785, ARL5A, SNAPC2, NBEA, UGGT2, SNORA70, MAMDC4, ANGEL2, E4F1,
LONRF1, GGACT, TRMT44, SCARNA16, DDN, CHKB, LSM8, NUP98, NFATC2IP, LOC100506596, LMBR1L, APOOL, CACTIN, LMBRD1, GTF3A, LOC100131564, LINC01000, BSG, GHRL, KLRA1P, ALMS1P1, EEPD1, PHOX2A, PHKA2-AS1, XAB2,
FANCF, STXBP5L, CCDC25, PSMA3-AS1, P2RX6, AP2A2, AASS, KHDC4, BTBD10, ELP3, LINC01128, LY75-CD302, SRSF5, WHAMMP1, TSNARE1, RWDD1, MRPL54, FBXW2, SLC18B1, NAIP, YJU2, SLC60A2, NPR2, SESN3, TNFRSF6B,
MTDH, PMS2P3, C2CD2L, MADD, PER2, CPSF4, ZKSCAN1, MEGF9, BAG4, MIR4800, DUS1L, PRP4K, S100A1, MT-TL2, GGA3, TXLNG, PJVK, TIA1, POGLUT1, SLC13A4, FLJ37035, PAN2, ZNF620, FAM193B, MMP11,
JPH4, ANKS3, LOC730101, MED16, ZNF276, NUDT4B, PRPF39, RUNDC3B, TYW1, FAM216A, NBPF12, GTF2F1, ELP2, ZNF33B, RPL10A, CEP120, ABCC10, FRS3, LOC642846, TUBE1, RBM26-AS1, ARVCF, RASSF2, GNRH1, MEGF11,
DENND6A, ALDOC, KBTBD6, RAP2A, TRA2B, C1RL, SAP25, KLF12, ARL9, MBTD1, ATAD3A, ABCB6, MIR570HG, HNRNPCL1, TAF6L, VPS36, HNRNPA0, C1RL-AS1, SIRT7, PRKX, GRIK1, GPC2, GALK2, FES, SCAND2P,
HAGHL, REV1, TPSG1, POLM, ATP6V1E2, NAXD, CYFIP2, RBMX, C1QTNF3, UBE2D1, TRPV2, MCF2L, PARP4, RNF170, VMAC, HERC2P2, ALDH18A1, FAM120A2P, NSUN5P2, ZFAND4, EXOC6, EMSY, PGM3, CCDC57, AGO4,
SPATA13, MRPL57, SNHG4, SACS, PAXIP1, CD302, GSTP1, SNORD14A, C8orf44-SGK3, NPFF, SRSF2, SDCCAG8, SMAD5, SIRAL2, ZSCAN9, C19orf25, LOC100506459, HNRNPM, EIF2B4, PSMD13, WRN, LOC649330, LOC100129917, UQCR11, CDK5RAP3,
OGT, TEX22, APEH, RBM5, PKIB, SNTB1, RNF138, DIAPH2, PPM1A, MRPL23, ARL14EP, LOC692247, IPO7, PAQR8, CREBZF, ZSCAN30, MEAF6, ACSBG2, SAFB2, SNORD59B, ALKBH7, LUC7L3, LTB4R2, LOC100129924, FOXD2,
DENND4B, C14orf119, SFI1, TINF2, LINC00174, MIR3682, AKR7A3, USP47, LOC100130691, SLC25A6, LOC100507520, ABCC4, GNRHR2, PAN3-AS1, LTB4R, KDM8, PARP11, CEP57L1, CCNDBP1, CSTF2T, LOC100507131, RSL24D1, ADHFE1, CRYL1, DYNLT4,
ALG13, HS1BP3, CCT6A3P, FUT8, LINC01089, EXOSC8, G2E3, FBXO33, CHCHD6, LEAP2, TP53, HSDL1, UBXN2B, DAD1, SLC23A3, GATD1, TARS2, MACROD2, FOXO4, LOC100505716, FNDC3A, GATAD1

Set: NCI-H1650
